Organism: Homo sapiens
Source: Harmonizome dataset GeneRIF Biological Term Annotations
Set type: biological term
Association: gene-biological term associations from literature-supported statements describing functions of genes
Measurement: association by literature curation

Genes (13):
FCN2, GFAP, HMGB1, IL18, IL23A, INHA, LPL, MBL2, MUC1, PRDX2, SORBS2, TLR4, VWF

Gene list: bloodstream
